Apoptosis Modulation by HSP70 Mus musculus WP166
Mus musculus, Enrichr library WikiPathways 2016

Set type: genes taking part in a curated pathway
Resource: http://www.wikipathways.org/index.php/Download_Pathways

Genes (16):
- Aifm1 (apoptosis-inducing factor, mitochondrion-associated 1)
- Apaf1 (apoptotic peptidase activating factor 1)
- Bid (BH3 interacting domain death agonist)
- Casp2 (caspase 2)
- Casp3 (caspase 3)
- Casp6 (caspase 6)
- Casp7 (caspase 7)
- Casp8 (caspase 8)
- Casp9 (caspase 9)
- Fadd (Fas associated via death domain)
- Fas (Fas cell surface death receptor)
- Map3k1 (mitogen-activated protein kinase kinase kinase 1)
- Mapk10 (mitogen-activated protein kinase 10)
- Nfkb1 (nuclear factor of kappa light polypeptide gene enhancer in B cells 1, p105)
- Ripk1 (receptor (TNFRSF)-interacting serine-threonine kinase 1)
- Tnfrsf1a (tumor necrosis factor receptor superfamily, member 1a)
